Organism: Dictyostelium discoideum
Source: Gene Ontology annotations
Aspect: molecular function
Evidence codes: IEA electronic annotation

Genes annotated directly (2):
- DDB_G0280891 (phosphatidylinositol glycan, class V): enables, IEA
- pigM (DXD motif-containing protein): enables, IEA

GO term: GPI mannosyltransferase activity
Catalysis of the transfer of an alpha-D-mannosyl residue from dolichol-P-mannose to GlcN-acyl-PI bearing 0-3 mannoses during formation of the GPI precursor.
Identifier: GO:0004376
Synonyms: glycolipid mannosyl transferase activity
Parent terms: is a mannosyltransferase activity
Child terms with annotated genes: dol-P-Man:Man(1)GlcN-acyl-PI alpha-1,6-mannosyltransferase activity (1)
